Disease: Methylmalonic aciduria
Species: Homo sapiens
Database: DisGeNET, all sources
UMLS: C1855119
Class: Disease or Syndrome

Score 0.3 or more (11):
- MMUT (methylmalonyl-CoA mutase)
- MMACHC (metabolism of cobalamin associated C)
- ACSF3 (acyl-CoA synthetase family member 3)
- CRABP2 (cellular retinoic acid binding protein 2)
- GPD2 (glycerol-3-phosphate dehydrogenase 2)
- SEPTIN2 (septin 2)
- SOD2 (superoxide dismutase 2)
- SUCLG2 (succinate-CoA ligase GDP-forming subunit beta)
- CYCS (cytochrome c, somatic)
- SEPTIN11 (septin 11)
- CAVIN1 (caveolae associated protein 1)

Score 0.1 to 0.3 (14):
SUCLA2 MCEE MMAB MMAA MMADHC SUCLG1 CD320 HCFC1 PRDX1 ABCD4 TCN2 LMBRD1 THAP11 CENPT

Score below 0.1, mostly text-mined (8):
- ALDH6A1 (aldehyde dehydrogenase 6 family member A1)
- MTHFR (methylenetetrahydrofolate reductase)
- MTR (5-methyltetrahydrofolate-homocysteine methyltransferase)
- MVK (mevalonate kinase)
- SPR (sepiapterin reductase)
- TBX1 (T-box transcription factor 1)
- MMD (monocyte to macrophage differentiation associated)
- KCTD10 (potassium channel tetramerization domain containing 10)
